Organism: Homo sapiens
Source: Harmonizome dataset DepMap CRISPR Gene Dependency
Set type: cell line
Association: gene-cell line associations by sensitivity of cell line to gene knockdown
Measurement: relative cell proliferation

Genes (592):
LGR4 FOXP2 PRM1 FRMD1 SSTR5 CTRB1 RASA1 HDHD2 PABPC3 IL17RE PPP1R9A MUC15 GHR ANKIB1 ELOVL3 ARIH2 CST7 SOX18 NDRG4 LBP NLRP7 DPYSL5 LMTK2 CCNI2 EGLN3
KRTAP13-3 CXCL14 TAS1R2 FZD5 ZNF618 PRSS3 DCHS2 MAGEE1 MDFIC TSPAN6 DAO SPATS2L MOS MYLIP MMRN2 TCF24 PPP1R3A CAV1 PRKCQ SCUBE3 IFNL3 HYCC2 SLC45A1 ANOS1 OR13G1
PTGFR LCN2 C19orf81 CRYAA OCA2 SLC52A2 SGK1 TTN LRRC57 FSD2 TMEM107 CADM3 SGSM1 RIPOR3 SEC14L3 GOLIM4 SOCS2 SDR42E1 OTOF UTS2 TES C5orf47 IQSEC1 SYTL5 TFG
ITGAL C16orf54 HNF1A LRRN3 OR2K2 DPEP1 CD4 HMHB1 BEND7 OR1Q1 C10orf105 DLGAP3 TREX2 LRIT3 STAG3 MTMR8 STC1 TEAD2 MAS1 PGAP4 SHROOM3 MINDY4 OR10A3 KRTAP6-2 HLA-DOA
ETNPPL CABP7 CHID1 UBXN4 RUNDC1 ONECUT3 MYL4 PAOX DUSP4 HOXA13 PEX10 KRTAP21-2 MAGEB10 OR2V1 A3GALT2 PCDHA3 NMI PEX26 ANO9 PGAM4 SHB SACK1F HSD17B4 TMEM25 TMEM239
PRR16 ACOX1 PDILT CPXCR1 DCAKD CDR2L EXOC3L4 ABCD1 CELA3B OR5K1 CDHR3 IL36G SPATA3 RNF41 C2 DND1 HAS3 PTP4A3 GRB14 OR4C13 ABCC11 ZNF148 CNOT6 ACHE IER2
CYB5R1 TNIP3 CD300LB GTSF1 LY6G5B UNC93A GAB1 ASTN1 EPHB4 ZNF415 FOSB GPSM1 ADRA2A CNOT12 EPN1 CA8 PAK5 GRM3 PLB1 SLC35F6 GATA5 FGF1 TMEM86A KHK UBASH3B
AKT1S1 HPN MET ZBTB22 ITGA7 CD209 MTHFR TCERG1L ZFR2 GLIPR2 RXRA TRAF3 NRGN PAX4 ZNF648 KCNK3 CDKL1 SPATA12 ZNF628 GAST HNF4A NADK2 SLC25A4 CLEC12B DCAF4L2
IL22RA1 AZGP1 BCLAF3 CFAP77 PCDHGA4 FBXO44 ST7 TRPV1 PAFAH1B3 LYZL6 GJB6 RERGL STK40 NR0B2 NCKAP1L SEC31B TBCCD1 DEDD2 NEMF H3C6 EIF4G3 RTL9 CYS1 KCNH3 IFI6
SYCE1 CHRNA7 DAP SBNO2 MOK PSORS1C1 ACOT12 TMEM187 C8orf34 RPUSD1 KPLCE TRIM17 ZNF416 TPM3 KRTAP19-8 FAM168B ZNF229 KRTAP13-2 SLC17A2 APIP GFAP DNAH1 CLSTN1 NUP37 PEX6
CHMP1B PDK2 RHBDL3 ADAMTSL5 TH DIRAS1 PTPN1 UBE4A ACTG2 NADK GPR157 NANS MPP3 CTTNBP2 IGFBPL1 SLIT2 B4GALT1 OR6Q1 ABHD16B COQ8A TNFRSF11B XAGE2 SLC38A6 GBP4 SLC28A1
NCF2 TMEM244 FYB1 MYRIP CACNA1D ISM1 MICAL1 STAC2 ITPKA FBXO28 RBM18 NLRP6 PRR32 ALDH18A1 DMRTA1 ARFGEF3 STKLD1 HTR2B CISD1 H2AC1 TANK PPP4R3B FOXA1 SLC35G3 TRIM36
UBE2E2 MAP3K20 SMIM5 FAM184A CKAP4 MINAR1 DQX1 PHKB PTPN12 CDC42EP3 CNKSR2 OR2T8 KRTAP6-1 RIC8B CYFIP1 UGT2B11 OR10H2 SLC30A3 PYGM B3GNT2 JSRP1 STK11IP LSP1 SH3BGRL3 RBPJL
QSOX1 OR1K1 CARD10 TCEAL9 MYO15A KCNK5 OR13H1 CHST11 ZNF76 NR1D1 ACSL1 LARP6 SLC25A30 SLC4A10 YWHAG PRRC2C SDCCAG8 GORASP2 SYCN PRAME OR10J1 OR7G2 TUBAL3 TNFRSF4 PPIG
GNPAT TREM1 THAP12 OR51E2 MYO1A CAV2 MEX3B MEP1A RADIL TIGD3 PEX12 PLSCR3 S100A8 VAX1 PSENEN DERL1 EFHB RSPH9 OR2G3 PCDHB12 UVRAG PBX4 OR6N2 TBATA OR10H5
IL1RN ZNF165 ADGRG1 OR5L2 TRPM1 FAM43B CSRNP1 SPATA9 SYT1 PRKD3 MYL12A FSCN2 SLC35E2B CEP104 UCKL1 OR51I2 PRKCSH RFPL2 OR14I1 TPD52L2 ROBO2 TMEM185B FRAT2 DEFB136 ESRRG
SHD HRG UGT1A4 CRAT DENND6B MINAR2 CHRNE LIN7B IQCF5 CDR2 NECAP1 CRIP2 SYNPO2 CD1A PCDHA12 ALDH8A1 KPNA2 CELA2A ABI1 CAPN7 CEMIP SLFNL1 LAYN DHX29 MYADML2
HMCN1 ZNF469 HK2 PLAU ITGB7 VPS36 STMN3 EN2 COQ9 COX7A2L LIM2 COL1A1 USP2 SCAF1 RGS19 PCDHGB6 TBKBP1 GGN COP1 MTUS2 LGALS7 OR1N1 ANKRD13D ZBTB7A DEGS2
RAB1A SASH1 NUAK2 GLTPD2 MKI67 GFUS MPRIP CXorf65 HPSE2 ZNF614 LGALS14 CCDC85B ATP9A EFR3B CCL27 PRAMEF1 FBXO6 KCNS1 CDH5 TRIM4 OR52J3 HRC OR6P1 SLC6A8 MDFI
MARF1 RND1 ZNF106 HSF2 C11orf65 OR11H6 NMNAT1 ZKSCAN3 MYOF FCRL4 FYCO1 PSD4 FIBCD1 KCNB1 ADH6 CXCL2 HDHD5 PFKFB3 GPR25 CHKA ZNF264 AVPR1A TSPAN7 BEX5 UNC13C
PPARA FAM193B GOLGA1 IL17RC CHSY3 UNC5CL GJD3 SUPT20H CTSH HOXA4 PDE11A PEX1 BRAP CCDC47 ALDH4A1 HMGCLL1 OR6T1 ECT2L DUOXA1 MYO1F PGM2 GSDMA ORMDL2 UBE2Z NAB1
KANK3 LSMEM2 DHX57 KCTD11 GALR1 SLC16A13 PYM1 SOX15 TMEM229B PEX16 DLX1 GCAT ACSL6 EPS8 ABCG2 HS3ST2 ST6GALNAC6 RAET1E CHST15 MME IGLON5 CD300LG AQP3 CCER2 PCDHGA12
TSC22D3 MYO18B FRMPD1 NCF1 RNF26 PTDSS1 UGT1A8 ENPEP CMTM7 JAML SLF1 KAZN LAT CRISP3 GRK7 CACNA1G SEMA4F GALNT10 NTRK3 CARF RASSF4 LOXHD1 SUPT7L OR2H2 ARHGDIB
SOSTDC1 LYPD6 CDS2 ABHD17A AGO4 SCTR OSBPL7 TPK1 ADGRG4 HOGA1 CCKBR PDE12 OR13F1 ACSM2A MDP1 ITM2B TMEM95

Set: ESO51
cell line derived from -666 (Catalogue of Somatic Mutations In Cancer)
Link: https://depmap.org/portal/cell_line/ACH-001497
